Organism: Homo sapiens
Source: Enrichr library Rummagene signatures
Set type: gene sets mined from supplementary tables of open-access papers
Resource: https://rummagene.com/

Labelled up (751):
RAI14, PRPF40A, CTNND1, CREBBP, GALNT7, PKP3, KIAA1143, SLIRP, XRCC5, NT5DC1, PPIE, HARS2, MRPS27, PGK1, SENP1, CAD, CLPB, POLR2B, CSK, DHX30, STAT3, PRDX6, UBE2R2, AK3, CCAR2,
UBQLN4, ELAC2, MRPL41, OGFOD1, EIF4G1, SUPT5H, LIG3, SMARCD1, GRSF1, LMNA, PSME3, G6PD, CDK4, YTHDC2, DHX37, TRIM11, TIMMDC1, OFD1, GDAP1, PTCD1, DSP, CHST14, ACADVL, RBM22, ADAR,
TXLNG, POLA1, LYRM4, GGT1, HDAC2, MED15, RPS6, SLK, CAMK1, TST, MCCC2, HCLS1, RABGGTB, GNL3, PRIM2, TUT1, PRPS2, PDS5B, COPB2, HSD17B4, TOMM70, CSNK1A1, BZW1, PDS5A, PUS1,
WBP4, THEM4, AK4P3, MRM3, SMC1A, MAOB, ABCE1, ZW10, DHX29, GGT3P, MGME1, MPI, TMOD3, CDC37, HDAC1, TAOK3, DHODH, RUVBL1, AGPS, PPT1, KIF21A, BAG2, PDE4DIP, PRIM1, ATR,
RIPK2, ESRP2, ABLIM3, TENT4B, CKAP4, DHX8, SLC29A1, CNN2, GPKOW, KNSTRN, NUP188, SYMPK, PFKM, EPS8L3, HEXIM1, POLR1B, PELO, RHOT2, CASKIN2, SMIM12, MRPL42, GOLIM4, ISY1, TRNT1, ALYREF,
SART1, RCN1, U2SURP, GLG1, NOP14, CBX5, UHRF1, AKR1C1, RNF113A, ALPG, CPS1, HSPA5, EEF2, SCRIB, RPS3, DNMT1, CNN3, TARS3, H1-4, ALPI, DAB2IP, TUFM, PLCG1, DNAJC7, SBNO1,
WDR3, NLE1, USP47, MTERF3, MFN1, SEC62, NUMA1, TXN2, KARS1, BCLAF3, CETN2, NUDT9, MTMR1, LRRC59, H1-3, PCGF1, EIF2S3, FAIM, TRIP12, TRAF7, GLUD1, FANCI, MRPL58, NAA10, CWF19L2,
GALNT1, BCKDHA, CETN3, IFT140, ERCC6, MRRF, DYNC1I2, UCK2, RXYLT1, RRBP1, CCDC12, RNF141, AKR1C3, ME3, LRPAP1, ANXA11, VCP, DHFR2, AK4, SMC3, NDUFS2, COX5A, PKN2, ELP2, PRPF19,
PRP4K, GPATCH4, PPP2CB, MAP7D3, ATRX, CASK, MTA2, RABGAP1, STRBP, UBR5, CLIP2, CUEDC2, HLTF, MAGEB1, MRPL3, SEC23B, GPHN, CISD1, ANXA6, APEX1, NDUFAF2, RTN4, CIAPIN1, RFC1, MKI67,
GGT2P, PIN4, MED16, USP5, ETFA, NOL9, VPS41, GYS1, YBX3, RPL15, SUPT3H, YME1L1, MTIF2, HADHA, URB2, PPA1, NSUN6, THOC3, MCM4, ESF1, GLUD2, PIR, USP19, SERBP1, PLXNB2,
GTF3C4, NOB1, CPSF2, PRPF6, SRPK1, DDX18, IPO7, ORC2, PPA2, HDDC3, KDM1A, USP28, PRMT6, KYAT3, DRG1, SPART, RAB13, CCT5, TPX2, NOLC1, INTS3, PCBD1, RNF135, KNL1, DDX24,
TPR, BCKDK, AMOTL1, SNX13, ISY1-RAB43, RANBP2, DBN1, SHCBP1, CHMP2B, LRPPRC, GATAD2A, CHID1, TTC1, IARS1, EGLN1, CAT, PWP1, SIN3A, HMGN5, SORD, XAB2, DNAJA3, ATP5MK, ZC3HC1, SNRNP200,
NMD3, MTREX, GIGYF2, TEX30, EAPP, SQLE, FAR1, BICD2, SFXN1, METTL5, KRT9, HDGF, ZNF706, GHITM, HADH, EIF2S3B, TM9SF2, EEF1A2, KIF15, GGTLC1, PTCD3, TCERG1, BIRC6, PRKCD, PRPF8,
CBR1, CRIPT, TRAPPC10, HSPA8, PAPSS1, RPL35A, DDB1, CALD1, STXBP4, NT5C2, HSPA4, ALPL, TTC3, NDUFS6, COXFA4, NSF, NRAS, SKP1, UNG, STXBP2, NOA1, SSB, ECH1, PDIA4, COX4I1,
UTP11, MIOS, VARS1, TOP2B, SCAF8, SERPINH1, H2BC13, ARIH1, PPAT, DBNL, TMEM161A, SLC25A13, AIP, HEATR1, AKR1C4, NUP133, AHNAK, VGLL4, OSBPL9, SSPN, EFTUD2, PSMC3, PUM3, DDX23, NOSTRIN,
CTSZ, NUDT21, SRRT, TIMM50, NOP2, PPP1R13B, RBM27, MCM3, DNAJA2, TSR1, LONP2, ABCF2-H2BK1, ABCF3, LUC7L3, IMMT, PPP2R5C, GULP1, BUB1B, BPNT2, XPO5, NOL10, HNRNPF, DHX36, MRPL39, TRAP1,
CHD1L, POLE, PTGES2, OXA1L, DARS2, PSMD1, MBD3, CNOT3, KDM3B, SUPT6H, PRRC2C, UTP20, ASH2L, IDH2, COX7A2L, PLEC, WDR70, CCT2, ZFR, CEP170, ANKMY2, DPH5, KCTD3, FN3K, MOV10,
MCTS1, GGH, PELP1, GGTLC3, ENO3, MAGEB2, XYLB, HTATIP2, UGGT1, PSME3IP1, DMD, PREB, PRMT5, SCPEP1, AQR, RUVBL2, LRRC41, EXOC2, FARSB, IMPDH2, POP1, MRPL28, DZIP1L, GTF2I, NDUFA9,
VCL, ANXA7, PAFAH1B1, PDLIM7, GINS2, SF3B3, XRCC6, TYMS, DHX9, DDX5, WDR43, FASTKD4, PREPL, LSM7, ACADM, PHKB, GGTLC2, IFI30, RPAP3, ATP5PO, GOLM1, TCAF1, TOP2A, EHBP1, LRP1,
BDH2, NDUFV2, HMMR, PDHX, SDHB, CDC42EP4, CKMT1A, CEP290, SMNDC1, EDF1, PLGRKT, COX15, PEX5, PRKDC, MRPS18A, MRPL12, AURKA, ZRANB2, SYNE2, PDZK1P1, PC, PA2G4, RRP12, SF3A2, NUP58,
CIRBP, CNOT1, LETM1, XRN2, DHFR, NF1, AK2, CALR, SAPCD2, TUBGCP4, COBL, SDHAF2, PRC1, DNAJA1, PMPCA, SULT1A3, GEMIN6, RIMKLB, COX16, EHBP1L1, ATXN10, SON, SPTAN1, PPP6R3, MTHFD1L,
SNU13, CKMT1B, RPL7A, NDUFS1, GOLGA2, MT-CO3, LACTB, BCKDHB, NDUFV1, UBAP2, GSDME, LMCD1, SELENBP1, MAGEB4, AKAP11, TRIM32, SDHA, HCCS, SH2D4A, NHERF1, SLC35A4, REPS1, EIF5B, BOLA3, GRPEL1,
GADD45GIP1, TATDN3, ZNF22, MED7, FAM162A, CLU, SHTN1, SMARCE1, MRPL2, WARS2, UBFD1, H1-5, GCLM, TTF2, GTF2B, SULT1A4, HELLS, ZNF638, GTPBP10, EBNA1BP2, TTC27, STEAP3, MRPL11, PRDX3, ESD,
CEP43, FUS, ISCU, TPP2, NUDT3, RPS3A, MRPS9, LARP1, PDZK1, TLE3, AKR1C2, SUCLG2, HTATSF1, PPIL1, PMPCB, PIBF1, ASF1A, ACOX1, HECTD1, HSP90AB3P, PDIA3, CHD4, MAP2K6, SULT1A1, RTF2,
MDN1, MRPL50, PDHB, EARS2, SLC27A4, ABCF2, APAF1, MYO15B, WDR48, NUP107, FEN1, CAP2, LTA4H, CHORDC1, PROCR, MICU1, WDR75, MATR3, NUP93, HSPA2, NDUFS8, KDM5C, CUL4B, CAVIN1, MRPS28,
ALPP, SF3B2, IVD, NDUFA8, USP8, AP1S1, NOSIP, GATC, THRAP3, RRP15, MAZ, MAT2A, HSDL1, NMRAL1, SH3BGRL, CISD3, CAND1, GFM1, DDX50, PUS7, DAP3, AHCY, OBI1, PSMA3, CKS2,
FKBP10, COMTD1, SUMO1, CDKAL1, ABCB6, YJU2, KNTC1, COA7, ALDH18A1, PES1, DNAAF5, ILKAP, ELP3, ZC3H7A, PPL, ZNHIT3, SLC25A3, ATXN2L, MYDGF, FKBP15, MRPL53, P4HA1, PNPT1, CTNNAL1, POLD3,
PYCR1, DNM2, TBL3, CLUH, PNPLA8, NPM1, MTUS1, RDH13, IDE, FHL1, PBK, ANKRD17, USP11, PSMD2, RPA1, TRIM28, TOP1, SLC25A10, AKAP1, STT3B, POLR1A, HYOU1, DLG5, G3BP1, CENPF,
CEP131, DDX20, GLB1, RPIA, POC5, TMEM164, DDX46, SDF4, POLD1, EPHX2, ADSL, COX5B, HSDL2, NLN, WNK1, OPA1, QSOX2, WDR44, SURF6, AKT1, MARCKS, MYBBP1A, ATP5F1C, ACAT1, TRAFD1,
CYP51A1, ZNF512, ITPR3, POLDIP2, SOAT1, TECR, RAD50, GEMIN5, ARHGAP35, ERCC2, METTL3, CTU2, VASP, SF3B1, SULT1A2, SF3A1, CHP1, OCIAD2, ARMC6, PCM1, NONO, ALG8, PPIL2, NUP205, HSP90AB1,
CDC23

Gene set: PMC7069697-aay4697 Table S1.xlsx-2 Up-regulated-Unnamed 5
Study: PMC7069697
